# threonine synthase activity

Organism: Xenopus tropicalis
Source: Gene Ontology annotations
Aspect: molecular function
Evidence codes: IBA biological aspect of ancestor

Catalysis of the reaction: O-phospho-L-homoserine + H2O = L-threonine + phosphate.

Shown not to apply (1):
- thnsl2 (threonine synthase-like 2): enables, IBA

Identifier: GO:0004795
Parent terms: is a carbon-oxygen lyase activity, acting on phosphates
